Organism: Mus musculus
Source: Alliance of Genome Resources curated wild-type expression
Aspect: anatomical structure

Genes expressed here (350):
- 1110059G02Rik: (TS23, RNA in situ)
- 4930555K19Rik: (TS23, RNA in situ)
- Abcc6: (TS27, immunohistochemistry) PMID:15900406; (TS27, RNA in situ) PMID:15900406
- Ablim1: (TS23, RNA in situ)
- Adad1: (TS23, RNA in situ)
- Adgre5: (TS28, knock-in reporter)
- Adgrg6: (TS28, knock-in reporter) PMID:31215653
- Adh1: (TS24, RNA in situ) PMID:8892527; (TS26, RNA in situ); 2 more
- Adipor2: (TS28, knock-in reporter)
- Afdn: (TS23, RNA in situ)
- Ahr (aryl-hydrocarbon receptor): (TS28, RNA in situ) PMID:9545558; (TS23, RNA in situ)
- Aip: (TS23, RNA in situ)
- Akap19: (TS27, RNA in situ)
- Ankfy1: (TS23, RNA in situ)
- Ano1: (TS23, RNA in situ)
- Anxa8 (annexin A8): (TS23, RNA in situ); (TS27, RNA in situ)
- Aqp3: (TS22, RT-PCR) PMID:39798644
- Ar: (TS26, immunohistochemistry) PMID:11735006
- Arhgef19: (TS26, RNA in situ); (TS22, RNA in situ)
- Atf2: (TS23, RNA in situ)
- Atp1b1: (TS23, RNA in situ)
- Axin2: (TS23, RNA in situ); (TS22, RNA in situ)
- Bach1: (TS23, RNA in situ)
- Bach2: (TS23, RNA in situ)
- Bfar: (TS23, RNA in situ)
- Brca1: (TS23, RNA in situ)
- Brd2: (TS23, RNA in situ)
- Brd3: (TS23, RNA in situ)
- Brd9 (bromodomain containing 9): (TS23, RNA in situ)
- Bspry (B-box and SPRY domain containing): (TS23, RNA in situ)
- Capn5: (TS28, knock-in reporter); (TS22, knock-in reporter) PMID:14749380
- Capn7: (TS28, knock-in reporter)
- Cbl: (TS23, RNA in situ)
- Ccn2: (TS22, immunohistochemistry) PMID:18481203; (TS24, immunohistochemistry) PMID:18481203
- Ccn5: (TS24, immunohistochemistry) PMID:18481203; (TS22, immunohistochemistry) PMID:18481203
- Cdh1: (TS25, immunohistochemistry) PMID:25968320; (TS22, immunohistochemistry) PMID:31883643; 3 more
- Cebpa: (TS22, RNA in situ); (TS23, RNA in situ)
- Cers5: (TS23, RNA in situ)
- Cgref1: (TS23, RNA in situ)
- Chd4: (TS23, RNA in situ)
- Chrm3: (TS23, immunohistochemistry) PMID:22077972
- Cic: (TS23, RNA in situ)
- Clca1: (TS26, RNA in situ); (TS22, RNA in situ)
- Clca2: (TS28, knock-in reporter)
- Cldn2 (claudin 2): (TS26, RT-PCR) PMID:19494835
- Cldn3: (TS26, RNA in situ); (TS22, RNA in situ)
- Cldn5 (claudin 5): (TS26, RT-PCR) PMID:19494835
- Cldn7: (TS22, RNA in situ); (TS26, RNA in situ)
- Cnot7: (TS23, RNA in situ)
- Col18a1: (TS23, RNA in situ)
- Col9a1: (TS28, RNA in situ)
- Cops3 (COP9 signalosome subunit 3): (TS23, RNA in situ)
- Cops4: (TS23, RNA in situ)
- Cops6: (TS23, RNA in situ)
- Crim1: (TS28, knock-in reporter) PMID:17106887
- Cux1: (TS24, RNA in situ) PMID:8840273
- Cux2: (TS23, RNA in situ)
- Cx3cl1 (C-X3-C motif chemokine ligand 1): (TS28, RNA in situ) PMID:39798644; (TS22, RNA in situ) PMID:39798644; 2 more
- Cxadr: (TS28, immunohistochemistry) PMID:21269662; (TS27, immunohistochemistry) PMID:21269662
- Cxcl12: (TS23, immunohistochemistry) PMID:19462459; (TS28, immunohistochemistry) PMID:19462459
- Cxcl14: (TS24, RT-PCR) PMID:39798644
- Cxcl15: (TS24, RT-PCR) PMID:39798644
- Cxcl16: (TS24, RT-PCR) PMID:39798644
- Cyp26a1: (TS28, RNA in situ)
- Dcun1d3: (TS23, RNA in situ)
- Deaf1: (TS23, RNA in situ)
- Dnmt1: (TS23, RNA in situ); (TS22, RNA in situ)
- Dpf1: (TS23, RNA in situ)
- Dpf2: (TS23, RNA in situ)
- Dpf3: (TS23, RNA in situ)
- Dsg2: (TS23, RNA in situ)
- E2f6: (TS23, RNA in situ)
- Ecrg4: (TS23, RNA in situ); (TS27, RNA in situ)
- Eea1: (TS23, RNA in situ)
- Efnb2 (ephrin B2): (TS25, RNA in situ)
- Ehf (ets homologous factor): (TS23, RNA in situ)
- Elf1: (TS23, RNA in situ); (TS22, RNA in situ)
- Elf2 (E74-like factor 2): (TS23, RNA in situ)
- Elf3: (TS23, RNA in situ)
- Elf4: (TS23, RNA in situ)
- Eln: (TS27, RNA in situ) PMID:15900406
- Ephb1 (Eph receptor B1): (TS25, RNA in situ)
- Esrra: (TS28, knock-in reporter)
- Esrrg: (TS23, RNA in situ)
- Etv4: (TS23, RNA in situ); (TS22, RNA in situ)
- Fbn2: (TS28, RNA in situ)
- Fgf10: (TS23, RNA in situ)
- Fgfbp1: (TS24, immunohistochemistry) PMID:11819092
- Fgfr2 (fibroblast growth factor receptor 2): (TS24, RNA in situ) PMID:7655084; (TS22, RNA in situ) PMID:7655084
- Fgfr3: (TS26, RNA in situ) PMID:9032024; (TS22, RNA in situ) PMID:9032024
- Flcn: (TS28, knock-in reporter) PMID:19843504
- Fos (Fos proto-oncogene, AP-1 transcription factor subunit): (TS23, RNA in situ)
- Fosl2: (TS27, RNA in situ) PMID:7700631
- Foxa1: (TS24, RNA in situ); (TS25, RNA in situ); 2 more
- Foxa2: (TS25, RNA in situ); (TS22, RNA in situ); 2 more
- Foxa3: (TS23, RNA in situ)
- Foxk2: (TS23, RNA in situ)
- Foxl1: (TS23, RNA in situ)
- Foxp4: (TS23, RNA in situ)
- Fut9: (TS23, RNA in situ)
- Fzd1: (TS28, knock-in reporter)
- Fzd2 (frizzled class receptor 2): (TS23, RNA in situ)
- Fzd4: (TS23, RNA in situ)
- Gata2: (TS26, RNA in situ) PMID:30916783; (TS23, RNA in situ); 8 more
- Gata3: (TS22, immunohistochemistry) PMID:39798644; (TS23, RNA in situ); 2 more
- Gclc: (TS24, RNA in situ) PMID:11933164
- Gfra1: (TS23, RNA in situ)
- Gja1: (TS23, RNA in situ)
- Gjb6: (TS23, RNA in situ); (TS27, RNA in situ)
- Gm4258: (TS23, RNA in situ); (TS27, RNA in situ)
- Gpx2: (TS24, RNA in situ) PMID:21323725; (TS26, RNA in situ) PMID:21323725; 1 more
- Gpx3 (glutathione peroxidase 3): (TS25, RNA in situ) PMID:21948268; (TS24, RNA in situ) PMID:21948268; 1 more
- Grhl3: (TS24, immunohistochemistry) PMID:19494835; (TS24, RNA in situ); 2 more
- Grik5: (TS28, knock-in reporter)
- Grk5: (TS28, knock-in reporter)
- Gsk3b: (TS28, knock-in reporter)
- Gstt3: (TS26, RNA in situ); (TS22, RNA in situ)
- Gtf2a1: (TS23, RNA in situ)
- Gtf3a: (TS23, RNA in situ)
- Hand1 (heart and neural crest derivatives expressed 1): (TS23, RNA in situ)
- Hectd1: (TS28, knock-in reporter) PMID:31301385
- Hephl1: (TS25, immunohistochemistry) PMID:20685892
- Hic2: (TS23, RNA in situ)
- Hivep1 (human immunodeficiency virus type I enhancer binding protein 1): (TS23, RNA in situ)
- Hmbox1: (TS23, RNA in situ)
- Hmgb2: (TS22, RNA in situ); (TS23, RNA in situ)
- Hmgxb3: (TS23, RNA in situ)
- Hoxa13: (TS23, RNA in situ)
- Hoxb13: (TS22, RNA in situ)
- Hoxc8: (TS23, RNA in situ)
- Hoxc9: (TS23, RNA in situ)
- Hoxd10: (TS23, RNA in situ)
- Hoxd11: (TS22, RNA in situ)
- Hoxd12 (homeobox D12): (TS23, RNA in situ)
- Hoxd3: (TS23, RNA in situ)
- Hpgd: (TS23, RNA in situ)
- Hr: (TS26, RNA in situ) PMID:10536052
- Hs6st2: (TS27, RNA in situ)
- Htr4 (5 hydroxytryptamine (serotonin) receptor 4): (TS23, RNA in situ)
- Id1: (TS23, RNA in situ)
- Id4: (TS23, RNA in situ)
- Il17re: (TS26, RNA in situ); (TS22, RNA in situ)
- Irf5: (TS23, RNA in situ)
- Kcnj15: (TS25, RNA in situ) PMID:10906485
- Kcnk1: (TS27, RNA in situ); (TS23, RNA in situ)
- Kdm1a: (TS22, RNA in situ)
- Kdm4b: (TS23, RNA in situ)
- Kif1a: (TS23, RNA in situ)
- Kif1b: (TS23, RNA in situ)
- Klf17: (TS23, RNA in situ)
- Klf4: (TS22, immunohistochemistry) PMID:39798644
- Klf5: (TS23, RNA in situ)
- Klhl9: (TS23, RNA in situ)
- Kmt2c: (TS23, RNA in situ)
- Kpna2: (TS23, RNA in situ)
- Krt18: (TS26, immunohistochemistry) PMID:21356385; (TS24, immunohistochemistry) PMID:19494835
- Krt20 (keratin 20): (TS28, immunohistochemistry) PMID:16973199; (TS26, immunohistochemistry) PMID:19494835; 1 more
- Krt5: (TS25, immunohistochemistry) PMID:25968320; (TS25, immunohistochemistry) PMID:35648290; 13 more
- Krt6a (keratin 6A): (TS24, immunohistochemistry) PMID:19494835; (TS26, RNA in situ); 2 more
- Krt7: (TS26, RNA in situ); (TS27, immunohistochemistry) PMID:16973199; 2 more
- Krt8: (TS22, RNA in situ); (TS26, RNA in situ)
- Lama1: (TS28, RNA in situ)
- Lamb1: (TS28, RNA in situ)
- Lats2: (TS28, knock-in reporter)
- Lcor: (TS23, RNA in situ)
- Lgals3 (lectin, galactose binding, soluble 3): (TS22, immunohistochemistry) PMID:39798644
- Lgr5: (TS22, RT-PCR) PMID:39798644
- Lhx4: (TS23, RNA in situ)
- Lhx6: (TS23, RNA in situ)
- Lims2: (TS23, RNA in situ)
- Lmbr1l: (TS28, knock-in reporter)
- Lmo1: (TS23, RNA in situ)
- Lmo4: (TS23, RNA in situ)
- Lsr: (TS23, RNA in situ)
- Ltbp1 (latent transforming growth factor beta binding protein 1): (TS23, RNA in situ)
- Ly6a: (TS26, immunohistochemistry) PMID:26540309; (TS28, immunohistochemistry) PMID:26540309
- Lztr1: (TS23, RNA in situ)
- M6pr: (TS25, RNA in situ) PMID:1319896
- Mafg: (TS23, RNA in situ)
- Map7: (TS26, RNA in situ) PMID:9745708
- Mapkapk2: (TS28, knock-in reporter)
- Mef2c: (TS23, RNA in situ)
- Mef2d: (TS23, RNA in situ)
- Meis1: (TS23, RNA in situ)
- Mir137 (microRNA 137): (TS23, RT-PCR) PMID:19470377
- Mir202: (TS23, RT-PCR) PMID:19470377
- Mir503: (TS23, RT-PCR) PMID:19470377
- Mir674: (TS23, RT-PCR) PMID:19470377
- Mir709: (TS23, RT-PCR) PMID:19470377
- Mki67: (TS28, immunohistochemistry) PMID:30885509
- Mnt: (TS23, RNA in situ)
- Mpnd: (TS23, RNA in situ)
- Mpzl2: (TS23, RNA in situ); (TS27, RNA in situ)
- Mrps17: (TS23, RNA in situ)
- Mrtfa: (TS23, RNA in situ) PMID:12397177
- Mtmr2: (TS28, knock-in reporter)
- Muc15: (TS23, RNA in situ)
- Mybl2: (TS23, RNA in situ)
- Myo5b: (TS27, RNA in situ)
- Myt1l: (TS23, RNA in situ)
- Naip2: (TS23, RNA in situ)
- Ncoa1 (nuclear receptor coactivator 1): (TS23, RNA in situ)
- Ndrg2: (TS23, RNA in situ)
- Ndrg3: (TS23, RNA in situ)
- Nfe2l1: (TS23, RNA in situ)
- Nfib: (TS23, RNA in situ)
- Nfkb1: (TS23, RNA in situ)
- Nr1d1: (TS23, RNA in situ)
- Nr2c1: (TS23, RNA in situ)
- Nr3c1: (TS23, RNA in situ)
- Ocln: (TS27, immunohistochemistry) PMID:21269662; (TS28, immunohistochemistry) PMID:21269662
- Onecut1: (TS23, RNA in situ)
- Osr1: (TS27, knock-in reporter) PMID:28724605; (TS23, RNA in situ); 6 more
- Otp: (TS23, RNA in situ)
- Paqr5: (TS27, RNA in situ)
- Pax3: (TS23, RNA in situ)
- Pbrm1: (TS23, RNA in situ)
- Pcgf3: (TS23, RNA in situ)
- Pde2a: (TS28, immunohistochemistry) PMID:19506089
- Pgcka1: (TS27, RNA in situ)
- Phf1: (TS23, RNA in situ)
- Phip: (TS23, RNA in situ)
- Pias1: (TS23, RNA in situ)
- Plekhh1: (TS27, RNA in situ); (TS23, RNA in situ)
- Plxna2: (TS23, RNA in situ)
- Pou2af1: (TS23, RNA in situ)
- Pou2f2: (TS23, RNA in situ)
- Pou3f1: (TS23, RNA in situ)
- Pou6f1: (TS23, RNA in situ)
- Pparg: (TS25, immunohistochemistry) PMID:39798644
- Ppargc1a: (TS23, RNA in situ)
- Ppm1f: (TS28, knock-in reporter)
- Ppm1g: (TS28, knock-in reporter)
- Ppp1r12a: (TS22, immunohistochemistry) PMID:31883643
- Ppp2r3a: (TS28, immunohistochemistry) PMID:18715506
- Prickle3: (TS23, RNA in situ)
- Prr5l: (TS23, RNA in situ); (TS27, RNA in situ)
- Psap: (TS28, RNA in situ) PMID:7992842
- Ptgs2 (prostaglandin-endoperoxide synthase 2): (TS28, RT-PCR) PMID:9362331
- Ptpn13: (TS24, RNA in situ) PMID:8749712
- Pxn: (TS23, RNA in situ)
- Qrich1: (TS23, RNA in situ)
- Rara: (TS23, RNA in situ); (TS28, RNA in situ)
- Rarb: (TS28, RNA in situ); (TS23, RNA in situ)
- Rarg: (TS28, RNA in situ); (TS23, RNA in situ)
- Reln: (TS28, RNA in situ)
- Ret: (TS23, RNA in situ); (TS22, RNA in situ)
- Rgs5: (TS23, RNA in situ)
- Rlf: (TS23, RNA in situ)
- Rnf111: (TS23, RNA in situ)
- Rnf112: (TS23, RNA in situ)
- Rnf113a1: (TS23, RNA in situ)
- Rnf130: (TS23, RNA in situ)
- Rnf144b: (TS27, RNA in situ); (TS23, RNA in situ)
- Rnf41: (TS23, RNA in situ)
- Rnf44: (TS23, RNA in situ)
- Robo2: (TS22, immunohistochemistry) PMID:32562756
- Rorc: (TS23, RNA in situ)
- Rpusd4 (RNA pseudouridylate synthase domain containing 4): (TS28, RNA in situ)
- Rras2: (TS28, knock-in reporter) PMID:22535521
- Rtn2 (reticulon 2 (Z-band associated protein)): (TS23, RNA in situ)
- Rtn4: (TS23, RNA in situ)
- Rxrb (retinoid X receptor beta): (TS23, RNA in situ)
- Rxrg (retinoid X receptor gamma): (TS23, RNA in situ)
- S100a1: (TS22, RNA in situ) PMID:35648290
- S100a6: (TS26, RNA in situ); (TS22, RNA in situ)
- Satb1 (special AT-rich sequence binding protein 1): (TS23, RNA in situ)
- Scpep1: (TS28, immunohistochemistry) PMID:16461364
- Selenop (selenoprotein P): (TS26, RNA in situ) PMID:18956332; (TS25, RNA in situ) PMID:18956332; 1 more
- Sema5a: (TS28, knock-in reporter)
- Shh: (TS23, RNA in situ) PMID:17452023; (TS23, RNA in situ); 4 more
- Sim2 (single-minded family bHLH transcription factor 2): (TS23, RNA in situ)
- Six2: (TS23, RNA in situ)
- Six4: (TS23, RNA in situ)
- Six6: (TS23, RNA in situ)
- Slc14a1: (TS23, RNA in situ)
- Slc30a7: (TS23, RNA in situ); (TS22, RNA in situ)
- Slc40a1: (TS28, knock-in reporter)
- Slc6a9: (TS28, knock-in reporter)
- Slc9a6: (TS28, knock-in reporter)
- Smad9: (TS23, RNA in situ)
- Smarca4: (TS23, RNA in situ)
- Sod1: (TS26, immunohistochemistry) PMID:18716442; (TS23, immunohistochemistry) PMID:18716442; 1 more
- Sod2: (TS25, RNA in situ) PMID:21710439; (TS24, RNA in situ) PMID:21710439; 1 more
- Sox18 (SRY (sex determining region Y)-box 18): (TS23, RNA in situ)
- Sox2: (TS23, RNA in situ)
- Sox9: (TS23, immunohistochemistry) PMID:31669249; (TS27, immunohistochemistry) PMID:21512138
- Sqstm1: (TS23, RNA in situ)
- Stat3: (TS23, RNA in situ)
- Stat5a: (TS22, RNA in situ)
- Stat5b: (TS22, RNA in situ)
- Stat6: (TS23, RNA in situ)
- Tacc2: (TS23, RNA in situ)
- Tcf7: (TS23, RNA in situ)
- Tead1: (TS23, RNA in situ); (TS24, RNA in situ) PMID:8702974
- Tead2: (TS23, RNA in situ); (TS24, RNA in situ) PMID:8702974
- Tfap2c: (TS23, RNA in situ)
- Tgfbr1: (TS28, knock-in reporter)
- Thap7: (TS23, RNA in situ)
- Thbs3: (TS23, RNA in situ)
- Tjp1: (TS28, immunohistochemistry) PMID:21269662; (TS27, immunohistochemistry) PMID:21269662
- Tjp2: (TS23, RNA in situ); (TS27, RNA in situ)
- Tjp3: (TS27, RNA in situ); (TS23, RNA in situ)
- Tmem238l: (TS23, RNA in situ); (TS27, RNA in situ)
- Tmprss13: (TS28, knock-in reporter)
- Tnnc2: (TS27, RNA in situ)
- Tomm6: (TS23, RNA in situ)
- Tox: (TS23, RNA in situ)
- Trim16: (TS23, RNA in situ)
- Trim2: (TS23, RNA in situ)
- Trim3: (TS23, RNA in situ)
- Trim35: (TS23, RNA in situ)
- Trim47: (TS23, RNA in situ)
- Trim68: (TS23, RNA in situ)
- Trim9: (TS23, RNA in situ)
- Trp63: (TS23, immunohistochemistry) PMID:23620512; (TS26, immunohistochemistry) PMID:21356385; 5 more
- Tspan12: (TS23, RNA in situ)
- Ttr: (TS27, RNA in situ); (TS23, RNA in situ)
- Txnl1: (TS28, RNA in situ) PMID:16438969
- Uchl1 (ubiquitin carboxy-terminal hydrolase L1): (TS22, immunohistochemistry); (TS26, immunohistochemistry); 4 more
- Uhrf2: (TS23, RNA in situ)
- Upk1a: (TS26, RT-PCR) PMID:19494835; (TS26, immunohistochemistry) PMID:19494835; 6 more
- Upk1b: (TS22, RNA in situ) PMID:35648290; (TS22, RNA in situ); 5 more
- Upk2: (TS28, immunohistochemistry) PMID:26540309; (TS28, immunohistochemistry) PMID:30885509; 5 more
- Upk3a (uroplakin 3A): (TS24, RT-PCR) PMID:19494835; (TS22, RNA in situ) PMID:25389758; 9 more
- Upk3b: (TS24, RT-PCR) PMID:19494835; (TS26, RT-PCR) PMID:19494835; 3 more
- Upk3bl: (TS27, RNA in situ); (TS23, RNA in situ)
- Usf1: (TS23, RNA in situ)
- Vim: (TS24, RT-PCR) PMID:39798644
- Wdfy2: (TS23, RNA in situ)
- Wnt3a: (TS23, RNA in situ)
- Wnt4: (TS27, RNA in situ); (TS23, RNA in situ); 1 more
- Wnt6 (WNT family member 6): (TS22, RT-PCR) PMID:39798644
- Zbtb1: (TS23, RNA in situ)
- Zbtb16: (TS23, RNA in situ)
- Zbtb22: (TS23, RNA in situ)
- Zcchc14: (TS23, RNA in situ)
- Zfp1 (zinc finger protein 1): (TS23, RNA in situ)
- Zfp27: (TS23, RNA in situ)
- Zfp276 (zinc finger protein (C2H2 type) 276): (TS23, RNA in situ)
- Zfp318: (TS23, RNA in situ)
- Zfp426: (TS23, RNA in situ)
- Zfp445: (TS23, RNA in situ)
- Zfp467: (TS23, RNA in situ)
- Zfp612: (TS23, RNA in situ)
- Zfp639: (TS23, RNA in situ)
- Zfp787: (TS23, RNA in situ)
- Zfr: (TS23, RNA in situ)
- Zmynd8: (TS23, RNA in situ)
- Znrf1: (TS23, RNA in situ)

Further genes annotated to more specific terms (19):
- Baz2a (bromodomain adjacent to zinc finger domain, 2A)
- Calca (calcitonin/calcitonin-related polypeptide, alpha)
- Fabp4 (fatty acid binding protein 4, adipocyte)
- Hivep2 (human immunodeficiency virus type I enhancer binding protein 2)
- Ikzf1 (IKAROS family zinc finger 1)
- Krt13 (keratin 13)
- Krt14 (keratin 14)
- Ldb3 (LIM domain binding 3)
- Mxd1 (MAX dimerization protein 1)
- Nefh (neurofilament, heavy polypeptide)
- Nos1 (nitric oxide synthase 1, neuronal)
- Phox2a (paired-like homeobox 2a)
- Ring1 (ring finger protein 1)
- Rnf14 (ring finger protein 14)
- Six1 (sine oculis-related homeobox 1)
- Srebf2 (sterol regulatory element binding factor 2)
- Zfp28 (zinc finger protein 28)
- Zmynd19 (zinc finger, MYND domain containing 19)
- Zscan21 (zinc finger and SCAN domain containing 21)

Structure: urothelium of bladder
The urothelium of bladder (ubl) (syn: epithelium of bladder) (TS:22-TS:28) is the innermost layer of the bladder lining the bladder lumen, comprised of a stratified epithelium of three epithelial cell layers containing different epithelial cell types. Contains blood vessels and nerve of urothelium of bladder (TS:22-28). Comprised of three cellular layers; superficial, intermediate and basal cell layers. Distinct epithelial cell types reside within the layers of urothelium and are stage dependant. It is possible to annotate urothelium cell layer without knowing the cell type. In the adult bladder, Krt5-expressing basal cells of bladder urothelium make up 90% of the mature urothelium, while intermediate and superficial cells of bladder urothelium each make up about 5%.
Identifier: EMAPA:28601
Parent terms: is a urothelium; part of bladder
Child terms with annotated genes: urothelium of bladder fundus (169); urothelium of bladder trigone (168); urothelium of ventral bladder neck (168); superficial cell layer of bladder urothelium (16); basal cell layer of bladder urothelium (11); intermediate cell layer of bladder urothelium (6); nerve of urothelium of bladder (4)
